sterol 12-alpha-hydroxylase activity
Xenopus tropicalis, Gene Ontology annotations

Catalysis of the reaction: a steroid + reduced [NADPH--hemoprotein reductase] + O2 = a 12-alpha-hydroxysteroid + oxidized [NADPH--hemoprotein reductase]- H2O +H+.

Identifier: GO:0008397
Parent terms: is a steroid hydroxylase activity; is a oxidoreductase activity, acting on paired donors, with incorporation or reduction of molecular oxygen, reduced flavin or flavoprotein as one donor, and incorporation of one atom of oxygen
Aspect: molecular function
Evidence codes: IBA biological aspect of ancestor

Genes annotated directly (2):
- cyp8b1 (cytochrome P450 family 8 subfamily B member 1, gene 1): enables, IBA
- cyp8b1.2 (cytochrome P450 family 8 subfamily B member 1, gene 2): enables, IBA
